Organism: Caenorhabditis elegans
Source: WormBase anatomy annotations

Genes expressed here (6):
- lin-32 (Protein lin-32): WBPaper00004324; WBPaper00004492; WBPaper00031700
- bro-1 (Core-binding factor subunit beta homolog bro-1): WBPaper00030954
- madd-2 (E3 ubiquitin-protein ligase TRIM9): WBPaper00036485
- hlh-2 (Helix-loop-helix protein hlh-2): WBPaper00004492
- rnt-1 (Runt-related transcription factor rnt-1): WBPaper00026868
- mab-20 (Semaphorin-2A): WBPaper00003939

Structure: R9
Precursor of cells that form male sensory ray 9.
Identifier: WBbt:0006940
Parent terms: is a ray precursor cell
